GO term: melanin-concentrating hormone receptor activity
Species: Macaca mulatta
Database: Gene Ontology annotations
Description: Combining with the cyclic peptide hormone melanin-concentrating hormone to initiate a change in cell activity.
Identifier: GO:0030273
Synonyms: MCH receptor
Parent terms: is a G protein-coupled receptor activity; is a protein-hormone receptor activity
Aspect: molecular function
Evidence codes: IEA electronic annotation

Genes annotated directly (2):
- MCHR1 (melanin concentrating hormone receptor 1): enables, IEA
- MCHR2 (melanin concentrating hormone receptor 2): enables, IEA
